Organism: Homo sapiens
Source: MSigDB 2026.2.Hs, GO biological process

Members (8):
- AURKB (aurora kinase B)
- SNX18 (sorting nexin 18)
- RHOA (ras homolog family member A)
- SNX9 (sorting nexin 9)
- SPIRE2 (spire type actin nucleation factor 2)
- SNX33 (sorting nexin 33)
- SPIRE1 (spire type actin nucleation factor 1)
- PLK1 (polo like kinase 1)

Gene list: GOBP_CLEAVAGE_FURROW_FORMATION
cleavage furrow formation
Exact source: GO:0036089
